Gene set: TG(20:2n6/20:4(8Z,11Z,14Z,17Z)/22:2(13Z,16Z))
Species: Homo sapiens
Database: Harmonizome dataset HMDB Metabolites of Enzymes
Link: http://www.hmdb.ca/metabolites/HMDB53592
Set type: metabolite
Association: protein-metabolite associations by manual literature curation
Measurement: association by literature curation

Genes (34):
- APOA1 (apolipoprotein A1)
- APOA4 (apolipoprotein A4)
- APOA5 (apolipoprotein A5)
- APOB (apolipoprotein B)
- APOC3 (apolipoprotein C3)
- APOE (apolipoprotein E)
- CD36 (CD36 molecule (CD36 blood group))
- CEL (carboxyl ester lipase)
- CES1 (carboxylesterase 1)
- CETP (cholesteryl ester transfer protein)
- CPT1A (carnitine palmitoyltransferase 1A)
- CPT1B (carnitine palmitoyltransferase 1B)
- CPT2 (carnitine palmitoyltransferase 2)
- DGAT1 (diacylglycerol O-acyltransferase 1)
- DGAT2 (diacylglycerol O-acyltransferase 2)
- LIPA (lipase A, lysosomal acid type)
- LIPC (lipase C, hepatic type)
- LIPE (lipase E, hormone sensitive type)
- LIPF (lipase F, gastric type)
- LIPG (lipase G, endothelial type)
- LPL (lipoprotein lipase)
- MGLL (monoglyceride lipase)
- MOGAT1 (monoacylglycerol O-acyltransferase 1)
- MOGAT2 (monoacylglycerol O-acyltransferase 2)
- MOGAT3 (monoacylglycerol O-acyltransferase 3)
- MTTP (microsomal triglyceride transfer protein)
- P4HB (prolyl 4-hydroxylase subunit beta)
- PLB1 (phospholipase B1)
- PNLIP (pancreatic lipase)
- PNLIPRP1 (pancreatic lipase related protein 1)
- PNLIPRP2 (pancreatic lipase related protein 2 (gene/pseudogene))
- PNPLA3 (patatin like domain 3, 1-acylglycerol-3-phosphate O-acyltransferase)
- PNPLA4 (patatin like domain 4, phospholipase and triacylglycerol lipase)
- SLC27A1 (solute carrier family 27 member 1)
